Organism: Homo sapiens
Source: Enrichr library Rummagene signatures
Set type: gene sets mined from supplementary tables of open-access papers
Resource: https://rummagene.com/

Labelled down (203):
ASF1B, APOBEC3D, TM4SF1, TAGLN3, NOG, KIF20B, WDHD1, KIF23, TACC3, NEFM, PODXL, NCAPH, NCAPG2, CENPE, GTSE1, CHAF1B, GMNN, MTFR2, STC1, UBE2C, IL33, RRM2, SPRY2, APOBEC3F, RACGAP1,
CIP2A, LCE3C, AURKA, FANCI, CCNA2, BORA, ASPM, PRC1, DEPDC1B, BRCA1, PBK, THBD, RNF182, BIRC5, INSC, BRIP1, TOP2A, MCM2, E2F7, SGO2, PARPBP, CEP128, FBXO5, PRIM1, MYBL1,
RFC5, NEIL3, SACK1D, CXCL5, AUNIP, BUB1B, ITGA2, MCM5, CCNB1, DDIAS, PSMC3IP, E2F8, POLQ, ERCC6L, GINS2, TTK, APOBEC3G, MND1, LCE3D, CDCA8, NUSAP1, STIL, CDC45, RNASEH2A, CDCA2,
RAD51AP1, NDC1, BNC1, MASTL, DNAJC9, TCF19, DCK, ORC1, ID1, FOXM1, SHCBP1, RFC4, MCM3, NDC80, GINS1, SPAG5, POLE2, AURKB, TPX2, CDC7, SPC24, APOBEC3B, EXO1, KNSTRN, ANLN,
CDK1, MCM7, LMNB1, DTL, NUF2, OIP5, ESPL1, ZNF367, HAUS8, CXCL6, NEK2, CENPF, ATAD2, BLM, CDCA3, SKA3, ZWINT, PCLAF, PLK1, CENPQ, KIF11, MCM10, ESM1, GRB14, BRCA2,
FEN1, CENPU, CDKN3, ARHGAP11A, FIGNL1, HJURP, BCL2A1, HMMR, CENPK, CEP55, SPC25, MMP10, LCE3B, PTTG2, DEPDC1, HAS1, CENPH, BARD1, ABTB3, FRMD3, BUB1, LCE3A, RAD54B, CDC25C, CKAP2L,
ID4, GINS3, KIF4B, HELLS, TRIP13, GPAT3, CCNB2, CCNE2, MAD2L1, MELK, GAS2L3, UBE2T, CENPM, CHAC2, CDC20, CENPA, KNL1, CENPW, SSX2IP, TMPO, KIFC1, PTTG3P, ORC6, CHTF18, FZD8,
MKI67, WDR76, KIF18B, HBEGF, KIF15, PTTG1, SPRY4, CDCA5, KIF14, PIMREG, IVL, LCE3E, NCAPG, CDC6, KIF20A, ITGA6, CDT1, RFC3, KIF2C, EZH2, PLK4, KIF18A, SKA1, GINS4, DLGAP5,
KIF4A, APOBEC3H, CD274

Gene set: PMC7930333-Table 1.XLSX-Exp 3-5 Down-Regulated genes-Unnamed 1
Study: PMC7930333
